clearance
Homo sapiens, Harmonizome dataset GeneRIF Biological Term Annotations

Set type: biological term
Association: gene-biological term associations from literature-supported statements describing functions of genes
Measurement: association by literature curation

Genes (381):
PROS1, STAB2, GBP1, ATG16L1, HLA-DPB1, UGT2B7, FGF23, RAET1E, TFEB, KITLG, LEP, AIRE, CISH, SRF, CYP3A7, HDAC6, FCGR3A, S100B, IGF2BP2, MBL2, HLA-A, ECE1, TNFRSF11B, TGFB1, PRKAA1,
SPP1, ABCA7, PLTP, RARA, ATP2A2, CDH1, SLC22A2, MMP2, SLC9A9, MIR219A1, KIR3DS1, MAPT, IL4, NPEPPS, CALR, LCN2, TTK, TMSB4X, APOL1, ACE, MPL, TNFRSF1A, STIM1, CYP2C19, RETN,
SOD2, GSTM1, GZMH, SLC22A8, RBP4, SCNN1B, AXL, VCP, LIPC, IGHG2, BSG, INS, CCR9, HIF1A, CYP2D6, POR, UGT1A4, AQP2, HP, ABCA1, HSP90AA1, IDE, NPC1, SATB1, IFNLR1,
CXCL8, APOE, FCGR3B, BNIP3, KCNA5, VWF, F8, OSTN, IAPP, TREM2, IFNB1, TIMP1, SULF2, LDLR, PROCR, APOH, ABL1, CTLA4, APOM, ITGB2, FCN3, C9, CXCL10, RAC1, PRKN,
CLU, INSR, ASGR2, CLDN4, FCGR1A, NPPB, SIRPB1, CEACAM3, TLR4, HGF, IL1B, MAP1S, ABCC2, OLR1, AIMP1, PPARGC1A, DRAM1, KL, ABCB1, CYP2J2, ABCC4, PCSK9, C3, SFN, LRP1,
FCGR2A, PLAU, HAVCR1, NPR3, SLC4A1, CYP3A4, C5AR1, CDC37, FCER1A, RAB29, RAB32, S100A1, BPI, SLC6A4, CYP4F2, LNPEP, APOA1, ECE2, TNF, SCARB1, SQSTM1, MIR30B, TLR5, CCND2, CCR5,
PLG, HSPA8, PPARD, CRP, CYP3A5, TNFSF10, APP, BNIP3L, PHOX2B, CKM, FCGR2B, HSPA1A, LAMP2, HSPD1, LEPR, ATP8A1, HLA-DRB1, STUB1, PNPLA3, CYBB, NR1I3, MME, IL19, APOB, DNAH1,
NFKB1, UGT1A1, AIM2, NPPC, LGR4, EGFR, VASP, SLCO1B1, ADM, SLC6A3, MAP1LC3A, TARDBP, GBP2, UGT1A3, HTT, MECP2, ADAM10, SNCA, PTX3, NOTCH3, LBP, CLEC4M, LPA, SDC4, STAB1,
KLRK1, SEMA4D, SELP, SLC30A8, SCNN1D, MAPK8, PDZK1, IFNG, GCG, CAMP, CD44, IFNL4, TLR3, BAG5, CYP2C9, TXNIP, LPL, ICAM2, FKBP5, RAD51, CYP2A6, MOG, ICAM1, CYP1A2, HRG,
SLC28A3, SLCO1B3, CD14, SERPINE1, NPPA, PDCD1, COMT, HSPB8, PINK1, CSNK2A1, HMGB1, UBE2L3, SERPINE2, CDKN2A, HLA-B, CCNO, TYRO3, HLA-DQA1, NBN, CTDSP2, SOD3, CFTR, IDO1, MYOCD, MFGE8,
PLAT, UGT1A7, CD1D, DLG3, ATP13A2, IL17A, MIR371A, SNTN, AIFM1, CDC20, KIR3DL1, VDR, KEAP1, JMJD6, SYK, IL18, NR5A2, IL6, VKORC1, CST3, TRIM11, LRRK2, AHSG, VIM, DNMT1,
CEL, TNFSF11, IGF2, BECN1, BMF, BST2, SGPL1, PROC, AMPD1, GTF2B, IRS1, DICER1, COLEC12, TLR2, CR1, OSCP1, DDX1, TIMP2, SPARC, CASR, PDCD6IP, KLK3, MERTK, HAVCR2, ATP2B1,
LMAN1, ADGRB1, APCS, CETP, RSPO1, IL20, ADAMTS13, MCL1, FMO3, IFNL3, TIMD4, NLRC4, TGFBR3, MMP9, UGT2B10, HLA-DPA1, CYP39A1, F7, MVP, MIR372, CD36, AQP1, DNAH5, CD4, OPTN,
SYNJ1, FCMR, HLA-C, BCL2L11, IRS2, GIP, ADH1C, MIR373, GSTA1, CYP2B6, FASLG, EPO, PRKCE, SOD1, TP53, P2RX7, FAS, SCNN1G, SNCG, ANXA1, CD163, TGM2, NR1H2, CTSB, IL10,
PPARG, APOA5, IQGAP1, GALNT2, APOC1, SUMO1, AGER, TFE3, PRNP, CCN2, ASGR1, THPO, MELTF, ELMO1, TTR, CCL2, DNAI1, NOD2, FOLH1, HJV, GAK, BAG6, HPR, CASP3, JKAMP,
AOX1, ADIPOQ, SCNN1A, UGT2B15, UGT1A9, ITLN1
